Organism: Homo sapiens
Source: Rat Genome Database disease ontology annotations
Evidence codes: IAGP association of genotype and phenotype

Genes annotated directly (1):
- HCN1 (hyperpolarization activated cyclic nucleotide gated potassium channel 1): IAGP from ClinVar; IAGP from OMIM; IAGP from ClinVar PMID:24747641; 2 more

Disease: generalized epilepsy with febrile seizures plus 10
A generalized epilepsy with febrile seizures plus that has material basis in heterozygous mutation in HCN1 on chromosome 5p12.
Identifier: DOID:0111296
Synonyms: GEFS+10; GEFS+, type 10; GEFSP10; generalised epilepsy with febrile seizures plus 10; generalised epilepsy with febrile seizures plus type 10; generalized epilepsy with febrile seizures plus, type 10
Parent terms: is a generalized epilepsy with febrile seizures plus
